Organism: Aspergillus nidulans FGSC A4
Source: Gene Ontology annotations
Aspect: biological process
Evidence codes: IBA biological aspect of ancestor; IEA electronic annotation

Genes annotated directly (2):
- ANIA_02438 (GTPase GPN2): involved in, IEA
- ANIA_07499: involved in, IBA

GO term: establishment of mitotic sister chromatid cohesion
The process in which the sister chromatids of a replicated chromosome become joined along the entire length of the chromosome during S phase during a mitotic cell cycle.
Identifier: GO:0034087
Parent terms: is a establishment of sister chromatid cohesion; is a mitotic cell cycle process; part of mitotic sister chromatid cohesion
